Organism: Homo sapiens
Source: Harmonizome dataset PID Pathways
Set type: pathway
Association: protein-pathway associations from curated pathways
Measurement: association by literature curation

Genes (28):
- IGF1R (insulin like growth factor 1 receptor)
- AKT1 (AKT serine/threonine kinase 1)
- NCK2 (NCK adaptor protein 2)
- RACK1 (receptor for activated C kinase 1)
- PDPK1 (3-phosphoinositide dependent protein kinase 1)
- PIK3CA (phosphatidylinositol-4,5-bisphosphate 3-kinase catalytic subunit alpha)
- PRKCD (protein kinase C delta)
- CRKL (CRK like proto-oncogene, adaptor protein)
- SHC1 (SHC adaptor protein 1)
- GRB2 (growth factor receptor bound protein 2)
- CRK (CRK proto-oncogene, adaptor protein)
- RPS6KB1 (ribosomal protein S6 kinase B1)
- RAF1 (Raf-1 proto-oncogene, serine/threonine kinase)
- PIK3R1 (phosphoinositide-3-kinase regulatory subunit 1)
- PRKCZ (protein kinase C zeta)
- PRKD1 (protein kinase D1)
- PTPN1 (protein tyrosine phosphatase non-receptor type 1)
- BCAR1 (BCAR1 scaffold protein, Cas family member)
- PTPN11 (protein tyrosine phosphatase non-receptor type 11)
- BAD (BCL2 associated agonist of cell death)
- IRS2 (insulin receptor substrate 2)
- SOS1 (SOS Ras/Rac guanine nucleotide exchange factor 1)
- HRAS (HRas proto-oncogene, GTPase)
- PXN (paxillin)
- IRS1 (insulin receptor substrate 1)
- YWHAZ (tyrosine 3-monooxygenase/tryptophan 5-monooxygenase activation protein zeta)
- YWHAE (tyrosine 3-monooxygenase/tryptophan 5-monooxygenase activation protein epsilon)
- GRB10 (growth factor receptor bound protein 10)

Gene list: IGF1 pathway
Link: http://public.ndexbio.org/#/network/5e904cd6-6193-11e5-8ac5-06603eb7f303
